elongated kinetochore during mitosis
Schizosaccharomyces pombe, PomBase single-locus phenotype annotations

A physical cellular phenotype observed in the vegetative growth phase of the life cycle in which the kinetochore is longer than normal during mitosis.

Identifier: FYPO:0002649
Synonyms: elongated kinetochore during mitosis during vegetative growth; elongated kinetochores during mitosis; extended kinetochore during mitosis
Parent terms: is a abnormal kinetochore morphology during vegetative growth

Genes whose perturbation gives this phenotype (8):
- cnp3 (centromere protein): cnp3delta (deletion, microscopy) PMID:17627824
- clr4 (histone lysine H3-K9 methyltransferase (Suv39) Clr4): clr4delta (deletion, microscopy) PMID:17627824
- sim4 (kinetochore protein sim4): sim4delta (deletion, microscopy) PMID:17627824
- nsk1 (Clp1-interacting, microtubule plus-end binding Nsk1): nsk1-18A (amino_acid_mutation, Not assayed or wild type, microscopy) PMID:22065639
- nuf2 (protein Nuf2): nuf2delta (deletion, microscopy) PMID:17627824
- mde4 (microtubule-site clamp monopolin complex subunit Mde4): mde4delta (deletion, microscopy) PMID:17627824
- alm1 (nucleoporin Alm1): alm1delta (deletion, microscopy) PMID:28974540
- csm1 (microtubule-site clamp monopolin complex subunit Csm1/Pcs1): csm1delta (deletion, microscopy) PMID:17627824
